Organism: Caenorhabditis elegans
Source: Gene Ontology annotations
Aspect: molecular function
Evidence codes: IEA electronic annotation

Genes annotated directly (2):
- cat-2 (Biopterin-dependent aromatic amino acid hydroxylase family profile domain-containing protein;Tyrosine 3-monooxygenase): enables, IEA
- pah-1 (Phenylalanine-4-hydroxylase): enables, IEA

Further genes annotated to more specific terms (1):
agmo-1

GO term: oxidoreductase activity, acting on paired donors, with incorporation or reduction of molecular oxygen, reduced pteridine as one donor, and incorporation of one atom of oxygen
Catalysis of an oxidation-reduction (redox) reaction in which hydrogen or electrons are transferred from reduced pteridine and one other donor, and one atom of oxygen is incorporated into one donor.
Identifier: GO:0016714
Parent terms: is a monooxygenase activity; is a oxidoreductase activity, acting on paired donors, with incorporation or reduction of molecular oxygen
Child terms with annotated genes: phenylalanine 4-monooxygenase activity (1); tryptophan 5-monooxygenase activity (1); tyrosine 3-monooxygenase activity (1); glyceryl-ether monooxygenase activity (1)
